ALPK3 IDG kinase ARCHS4 coexpression
Homo sapiens, Enrichr library ARCHS4 IDG Coexp

Set type: genes whose expression correlates most with the named gene across public RNA-seq samples
Resource: http://amp.pharm.mssm.edu/archs4

Genes (299):
ABLIM2, ABRA, AC013461.1, AC096949.1, ACHE, ACO2, ACTA1, ACTN2, ACTN3, ADPRHL1, ADSS1, AGBL1, AGL, AK1, AMPD1, ANKRD1, ANKRD2, ANKRD23, APOBEC2, ART1, ART3, ASB10, ASB11, ASB12, ASB15,
ASB2, ASB5, ATP1B4, ATP2A1, ATP2A2, BIN1, BTBD1, C10orf71, CA3, CACNA1S, CACNA2D1, CACNB1, CACNG1, CACNG6, CALML6, CAND2, CAP2, CAPN3, CASQ1, CASQ2, CASTOR2, CAV3, CCDC9B, CFL2, CH17-472G23.4,
CHRNA10, CHRNG, CKM, CKMT2, CLCN1, CLIC5, CLIP1, CMYA5, COQ8A, CORO6, COX6A2, COX7A1, CPT1B, CSRP3, CTNNA3, CYB5R1, DCAF6, DDIT4L, DES, DHRS7C, DMD, DMPK, DUSP13B, DUSP26, DUSP29,
DUSP3, DYRK1B, EEF1A2, ENO3, F8, FABP3, FBP2, FBXO32, FBXO40, FEM1A, FHIP1A, FHL1, FHL3, FILIP1, FILIP1L, FITM1, FLNC, FNDC5, FSD2, FXYD1, FYCO1, GAMT, GOT1, GPD1L, GYS1,
HHATL, HJV, HRC, HSPB2, HSPB2-C11orf52, HSPB3, HSPB6, HSPB7, HSPB8, IDI2, IP6K3, ITGA7, ITGB1BP2, JPH1, JPH2, KBTBD12, KBTBD13, KCNJ11, KCNJ12, KCNS3, KIF13A, KIF1C, KLHL30, KLHL31, KLHL34,
KLHL38, KLHL40, KLHL41, LAMA2, LBX1, LDB3, LDHD, LMCD1, LMOD2, LRRC14B, LRRC2, LRRC20, LRRC30, LRRC39, MACROD1, MAMSTR, MAP4, MB, MFN2, MLIP, MSS51, MUSTN1, MYADML2, MYBPC1, MYBPC2,
MYF6, MYH1, MYH2, MYH7, MYH7B, MYL1, MYL11, MYL2, MYL3, MYLK2, MYLK4, MYO18A, MYO18B, MYOM1, MYOM2, MYOM3, MYOT, MYOZ1, MYOZ2, MYOZ3, MYPN, NDUFS1, NEB, NEXN, NFE2L1,
NIPSNAP2, NMRK2, NNT, NPY6RP, NRAP, NT5C1A, OBSCN, OGDH, PACSIN3, PADI2, PDE4DIP, PDLIM3, PDLIM5, PEBP4, PERM1, PFKFB1, PFKM, PGAM2, PGM1, PHKA1, PHKG1, PKIA, PLCD4, PLN, PLPP7,
POPDC1, POPDC2, POPDC3, PPDPFL, PPP1R1A, PPP1R27, PPP1R3A, PPP1R3B, PPP1R3C, PPP2R3B, PRKAA2, PRKAG3, PRKG1, PROB1, PRSS42P, PRSS44P, PTP4A3, PYGM, RAPSN, RBM24, RHOBTB1, RP11-451G4.2, RP11-766F14.2, RPL3L, RPL7P3,
RRAD, RTN2, RYR1, S100A1, SAMD4A, SCN4A, SEMA6C, SETD7, SGCA, SGCD, SGCG, SH3BGR, SHISA4, SLC20A2, SLC25A12, SLC25A4, SLC41A1, SLN, SMCO1, SMOC2, SMPX, SMTNL1, SMTNL2, SMYD1, SNTA1,
SORBS1, SPEG, SPTB, SRL, SRPK3, STAC3, STBD1, STYXL2, SVIL, SYNM, SYNPO, SYNPO2, SYNPO2L, SYPL2, TACC2, TBX15, TCAP, TCEA3, THBS4, TMEM38A, TMEM52, TMOD4, TNNC2, TNNI1, TNNI2,
TNNT1, TNNT2, TNNT3, TPM2, TRDN, TRIM54, TRIM63, TRIM7, TTN, TXLNB, UBR3, UCP3, UNC45B, USP13, VGLL2, WI2-1896O14.1, XIRP1, XIRP2, XPO4, YBX3, YIPF7, ZBTB47, ZNF106, ZYG11B
